# hepatoblast differentiation

Organism: Danio rerio
Source: Gene Ontology annotations
Aspect: biological process
Evidence codes: IMP mutant phenotype

The process in which a relatively unspecialized cell acquires specialized features of a hepatoblast. A hepatoblast is a cell that retains the ability to divide and proliferate throughout life to provide progenitor cells that can differentiate into hepatocytes and cholangiocytes.

Genes annotated directly (1):
- nr5a2 (nuclear receptor subfamily 5, group A, member 2): acts upstream of or within, IMP PMID:27474396

Identifier: GO:0061017
Parent terms: is a epithelial cell differentiation; is a stem cell differentiation; part of liver development
